# NCOA2 (nuclear receptor coactivator 2)

Organism: Homo sapiens
Source: ChEA3 tissue library, all tissues
Content: genes co-expressed with the factor in samples of this tissue

Co-expressed genes (300):
NDUFA9P1 ZNF561 ASH1L SLC25A6P3 DCAF16 BNIP3P40 AC011406.2 BRAP CTD-2542C24.14 DCUN1D2 TNPO1P1 RP11-114M5.1 ANKS1A TRMT10A RSL24D1P8 PURB AKAP8 FMR1 HSPA9 RUMY2 DNAJC25-GNG10 RPL35AP23 CTB-50L17.2 BORA OCLN
IPO5P1 ZNF286A BRAF RP11-678L1.1 STAM2 WDFY1 TMEM177 SLC7A6OS RP11-119H12.1 SH2B3 RP11-357G3.2 YY1AP1 BTF3L4 FBXO28 ZNF407 SLC35F5 DAGLB RP3-363L9.1 PLCXD2 MIDEAS TCF7L2 TBC1D15 MUM1 SLC5A3 TMEM243
GLI2 LRRC37BP1 RPL23AP58 MCC EXOC6 SUMO4 NLRX1 SULT1A1 SMAD4 TPR ZNHIT6 ATF2 ALKBH8 TOX3 GRHL1 ZBBX KIAA0232 PAK5 MRPS6 B3GALT2 ZNF433 AHI1 CREB3L4 USP7 TRIP12
PHF21A AKAP13 MAP4K3 RP11-364B6.2 KAT6A SRRT SMCHD1 FZD3 CUL4A ZNF300P1 PRDM2 SRP72 SSH2 SMCR8 NABP2 ATM RPS20P15 UTRN BLTP1 EP300 DNA2 SORL1 YOD1 WNK1 IGF2R
TSACC RNF111 MAP4K5 PROX2 SLF1 LRRK2 KCTD9 POM121L7P NOTCH2NLA DOCK8 RNF169 H2BW2 SP1 PCNX1 TRIM35 STK4 KMT2C GMCL1 PTPRC RP11-44F14.1 MED13 TIMM23B KATNAL1 MED13L TRIM61
PLEKHF2 PXYLP1 KDM7A KDM3B SLC12A6 NIN GOLGA8R RP11-490K7.4 MXD1 AC016577.1 DDX17 VPS13C RP4-814D15.2 LYST FBXO8 CIMAP1A SLCO4C1 SMG1 CTD-2165H16.3 AC013264.1 UHRF2 NSD1 RP11-22B23.1 HECTD1 ENTPD4
BIRC6 HERC1 ATP11B ZNF367 RNF213 AC063976.7 TET2 RAPGEF2 AFF1 SLC35D1 TRANK1 WDFY3 ZC3H11A ZNF454 EPB41 RESF1 TCP11L2 RMDN2 AP3M1 MEGF9 RIPOR2 SYNE2 PPP6R3 SLMAP CEP63
MACF1 MTMR10 GVINP1 WASL ALDH3A2 DOCK11 DDHD1 MARCHF8 PLXNC1 MAP3K2 SDHAP3 CR1 TLR1 CBFB RASSF2 ST13P12 MBNL3 WDR26 TMEM154 KDM5A RELCH PHB1P12 DICER1 ADAR NIBAN1
CACHD1 APAF1 ZNF552 WIPF1 RBMX LYN RAP1B ZNF273 PPP4R3A DENND4C PTBP3 ACMSD MBNL1 MARF1 COPB1 PHF12 LYRM1 AP000641.1 TRIM59 ZNF600 CC2D2B SOS2 FGL2 FIGN PARP8
CFLAR VPS13D SPG11 TAF1 TRA2B CREBBP LNPEP TLR8 DYRK1A ARL11 MYCBP2 MCL1 FYB1 AP000769.1 MKRN1 TRAPPC10 USP15 JAK1 MAP3K1 ARL13B GPBP1L1 RP11-707M1.1 DOCK2 USP24 CRYBG1
BACH1 PTPRJ KDM2A ATP8A2P3 HIPK1 TCF20 RNF149 VNN2 UBR5 NHSL1 TLR6 ARFGEF1 MTMR3 BCL6 ANKRD17 ATAD2B CYLC2 CSNK1G1 PCGF3 VPS13B BRWD3 NCOA4 NBPF1 RALGAPB UBQLN4
IL17RA MBNL2 PIK3CG RB1CC1 CHD6 MNDA NFKB1 ERBIN PRKCE SLC10A3 RPSAP52 AHNAK ASXL2 NOSTRIN MEX3C DCAF8 DCAF12 NHSL2 TLR4 STAM OGFRL1 ARHGAP26 ANKRD44 CTD-2583A14.10 NOTCH2
